anaerobic growth: decreased (part 2 of 2)
Saccharomyces cerevisiae S288C, Saccharomyces Genome Database phenotype annotations

Growth in the absence of oxygen.

Genes whose perturbation gives this phenotype, continued:
- PBA1: null, systematic mutation set, anoxia, poor growth as indicated by measurements of colony size PMID:23467670
- PCL8: null, systematic mutation set, anoxia, poor growth as indicated by measurements of colony size PMID:23467670
- PDC6: null, systematic mutation set, anoxia, poor growth as indicated by measurements of colony size PMID:23467670
- PDP3: null, systematic mutation set, anoxia, poor growth as indicated by measurements of colony size PMID:23467670
- PET18: null, systematic mutation set, anoxia, poor growth as indicated by measurements of colony size PMID:23467670
- PEX3: null, systematic mutation set, anoxia, poor growth as indicated by measurements of colony size PMID:23467670
- PEX30: null, systematic mutation set, anoxia, poor growth as indicated by measurements of colony size PMID:23467670
- PEX31: null, systematic mutation set, anoxia, poor growth as indicated by measurements of colony size PMID:23467670
- PEX35: null, systematic mutation set, anoxia, poor growth as indicated by measurements of colony size PMID:23467670
- PEX6: null, systematic mutation set, anoxia, poor growth as indicated by measurements of colony size PMID:23467670
- PHM7: null, systematic mutation set, anoxia, poor growth as indicated by measurements of colony size PMID:23467670
- PHO4: null, systematic mutation set, anoxia, poor growth as indicated by measurements of colony size PMID:23467670
- PHO85: null, systematic mutation set, anaerobic growth on media supplemented with either ergosterol or cholesterol is reduced PMID:16251356
- PIB2: null, systematic mutation set, anoxia, poor growth as indicated by measurements of colony size PMID:23467670
- PMT2 (dolichyl-phosphate-mannose-protein mannosyltransferase PMT2): null, systematic mutation set, anoxia, poor growth as indicated by measurements of colony size PMID:23467670
- POA1: null, systematic mutation set, anoxia, poor growth as indicated by measurements of colony size PMID:23467670
- POP2: null, systematic mutation set, anoxia, poor growth as indicated by measurements of colony size PMID:23467670
- PPS1: null, systematic mutation set, anoxia, poor growth as indicated by measurements of colony size PMID:23467670
- PRM7: null, systematic mutation set, anoxia, poor growth as indicated by measurements of colony size PMID:23467670
- PRR2: null, systematic mutation set, anoxia, poor growth as indicated by measurements of colony size PMID:23467670
- PSH1: null, systematic mutation set, anoxia, poor growth as indicated by measurements of colony size PMID:23467670
- PUT3: null, systematic mutation set, anoxia, poor growth as indicated by measurements of colony size PMID:23467670
- QCR9: null, systematic mutation set, anoxia, poor growth as indicated by measurements of colony size PMID:23467670
- RAD16: null, systematic mutation set, anoxia, poor growth as indicated by measurements of colony size PMID:23467670
- RAD55: null, systematic mutation set, anoxia, poor growth as indicated by measurements of colony size PMID:23467670
- RAV2: null, systematic mutation set, anoxia, poor growth as indicated by measurements of colony size PMID:23467670
- RBP95: null, systematic mutation set, anoxia, poor growth as indicated by measurements of colony size PMID:23467670
- REC8: null, systematic mutation set, anoxia, poor growth as indicated by measurements of colony size PMID:23467670
- RFU1: null, systematic mutation set, anoxia, poor growth as indicated by measurements of colony size PMID:23467670
- RGA1: null, systematic mutation set, anoxia, poor growth as indicated by measurements of colony size PMID:23467670
- RHO2: null, systematic mutation set, anoxia, poor growth as indicated by measurements of colony size PMID:23467670
- RIB1: null, systematic mutation set, anaerobic growth on media supplemented with either ergosterol or cholesterol is reduced PMID:16251356
- RIB4: null, systematic mutation set, anaerobic growth on media supplemented with either ergosterol or cholesterol is reduced PMID:16251356
- RIM20: null, systematic mutation set, anoxia, poor growth as indicated by measurements of colony size PMID:23467670
- RLF2 (Rlf2p): null, systematic mutation set, anoxia, poor growth as indicated by measurements of colony size PMID:23467670
- RMD6: null, systematic mutation set, anoxia, poor growth as indicated by measurements of colony size PMID:23467670
- RNQ1: null, systematic mutation set, anoxia, poor growth as indicated by measurements of colony size PMID:23467670
- ROG1: null, systematic mutation set, anoxia, poor growth as indicated by measurements of colony size PMID:23467670
- ROX1: null, systematic mutation set, anoxia, poor growth as indicated by measurements of colony size PMID:23467670
- ROX3: null, systematic mutation set, anaerobic growth on media supplemented with either ergosterol or cholesterol is reduced PMID:16251356
- ROY1: null, systematic mutation set, anoxia, poor growth as indicated by measurements of colony size PMID:23467670
- RPA14: null, systematic mutation set, anoxia, poor growth as indicated by measurements of colony size PMID:23467670
- RPD3: null, systematic mutation set, anoxia, poor growth as indicated by measurements of colony size PMID:23467670
- RPL19A: null, systematic mutation set, anoxia, poor growth as indicated by measurements of colony size PMID:23467670
- RPL1A: null, systematic mutation set, anoxia, poor growth as indicated by measurements of colony size PMID:23467670
- RPL1B: null, systematic mutation set, anaerobic growth on media supplemented with either ergosterol or cholesterol is reduced PMID:16251356
- RPL26A: null, systematic mutation set, anoxia, poor growth as indicated by measurements of colony size PMID:23467670
- RPS8A: null, systematic mutation set, anoxia, poor growth as indicated by measurements of colony size PMID:23467670
- RRM3: null, systematic mutation set, anoxia, poor growth as indicated by measurements of colony size PMID:23467670
- RSA3: null, systematic mutation set, anoxia, poor growth as indicated by measurements of colony size PMID:23467670
- RTK1 (putative serine/threonine protein kinase RTK1): null, systematic mutation set, anoxia, poor growth as indicated by measurements of colony size PMID:23467670
- RTS3: null, systematic mutation set, anoxia, poor growth as indicated by measurements of colony size PMID:23467670
- RTT106 (Rtt106p): null, systematic mutation set, anoxia, poor growth as indicated by measurements of colony size PMID:23467670
- RUD3: null, systematic mutation set, anoxia, poor growth as indicated by measurements of colony size PMID:23467670
- RVS161: null, systematic mutation set, anoxia, poor growth as indicated by measurements of colony size PMID:23467670
- SAW1: null, systematic mutation set, anoxia, poor growth as indicated by measurements of colony size PMID:23467670
- SCD6: null, systematic mutation set, anoxia, poor growth as indicated by measurements of colony size PMID:23467670
- SDC25: null, systematic mutation set, anoxia, poor growth as indicated by measurements of colony size PMID:23467670
- SDH1: null, systematic mutation set, anoxia, poor growth as indicated by measurements of colony size PMID:23467670
- SDH2: null, systematic mutation set, anoxia, poor growth as indicated by measurements of colony size PMID:23467670
- SDH5: null, systematic mutation set, anoxia, poor growth as indicated by measurements of colony size PMID:23467670
- SEC22: null, systematic mutation set, anoxia, poor growth as indicated by measurements of colony size PMID:23467670
- SEI1: null, systematic mutation set, anoxia, poor growth as indicated by measurements of colony size PMID:23467670
- SER1: null, systematic mutation set, anaerobic growth on media supplemented with either ergosterol or cholesterol is reduced PMID:16251356; null, systematic mutation set, anoxia, poor growth as indicated by measurements of colony size PMID:23467670
- SFC1: null, systematic mutation set, anoxia, poor growth as indicated by measurements of colony size PMID:23467670
- SGN1: null, systematic mutation set, anoxia, poor growth as indicated by measurements of colony size PMID:23467670
- SGS1: null, systematic mutation set, anoxia, poor growth as indicated by measurements of colony size PMID:23467670
- SHE1: null, systematic mutation set, anaerobic growth on media supplemented with either ergosterol or cholesterol is reduced PMID:16251356
- SIC1: null, systematic mutation set, anoxia, poor growth as indicated by measurements of colony size PMID:23467670
- SIS2: null, systematic mutation set, anoxia, poor growth as indicated by measurements of colony size PMID:23467670
- SKS1: null, systematic mutation set, anoxia, poor growth as indicated by measurements of colony size PMID:23467670
- SLA2 (Sla2p): null, systematic mutation set, anaerobic growth on media supplemented with either ergosterol or cholesterol is reduced PMID:16251356
- SLI1: null, systematic mutation set, anoxia, poor growth as indicated by measurements of colony size PMID:23467670
- SLM1: null, systematic mutation set, anoxia, poor growth as indicated by measurements of colony size PMID:23467670
- SLX9: null, systematic mutation set, anoxia, poor growth as indicated by measurements of colony size PMID:23467670
- SLY41: null, systematic mutation set, anoxia, poor growth as indicated by measurements of colony size PMID:23467670
- SNF3: null, systematic mutation set, anoxia, poor growth as indicated by measurements of colony size PMID:23467670
- SNQ2: null, systematic mutation set, anoxia, poor growth as indicated by measurements of colony size PMID:23467670
- SOA1: null, systematic mutation set, anoxia, poor growth as indicated by measurements of colony size PMID:23467670
- SPF1: null, systematic mutation set, anoxia, poor growth as indicated by measurements of colony size PMID:23467670
- SPO11: null, systematic mutation set, anoxia, poor growth as indicated by measurements of colony size PMID:23467670
- SPT4: null, systematic mutation set, anoxia, poor growth as indicated by measurements of colony size PMID:23467670
- SSD1: null, systematic mutation set, anoxia, poor growth as indicated by measurements of colony size PMID:23467670
- SSF2: null, systematic mutation set, anoxia, poor growth as indicated by measurements of colony size PMID:23467670
- SSQ1: null, systematic mutation set, anaerobic growth on media supplemented with either ergosterol or cholesterol is reduced PMID:16251356
- STE24: null, systematic mutation set, anoxia, poor growth as indicated by measurements of colony size PMID:23467670
- STV1: null, systematic mutation set, anoxia, poor growth as indicated by measurements of colony size PMID:23467670
- SUM1: null, systematic mutation set, anoxia, poor growth as indicated by measurements of colony size PMID:23467670
- SWT21: null, systematic mutation set, anoxia, poor growth as indicated by measurements of colony size PMID:23467670
- SYH1: null, systematic mutation set, anoxia, poor growth as indicated by measurements of colony size PMID:23467670
- SYT1: null, systematic mutation set, anoxia, poor growth as indicated by measurements of colony size PMID:23467670
- TDA2: null, systematic mutation set, anoxia, poor growth as indicated by measurements of colony size PMID:23467670
- TDA9: null, systematic mutation set, anoxia, poor growth as indicated by measurements of colony size PMID:23467670
- THO2: null, systematic mutation set, anaerobic growth on media supplemented with either ergosterol or cholesterol is reduced PMID:16251356
- TKL1: null, systematic mutation set, anaerobic growth on media supplemented with either ergosterol or cholesterol is reduced PMID:16251356
- TMA7: null, systematic mutation set, anoxia, poor growth as indicated by measurements of colony size PMID:23467670
- TMN2: null, systematic mutation set, anoxia, poor growth as indicated by measurements of colony size PMID:23467670
- TOS4: null, systematic mutation set, anoxia, poor growth as indicated by measurements of colony size PMID:23467670
- TRK1: null, systematic mutation set, anoxia, poor growth as indicated by measurements of colony size PMID:23467670
- TRM13: null, systematic mutation set, anoxia, poor growth as indicated by measurements of colony size PMID:23467670
- TRM2: null, systematic mutation set, anoxia, poor growth as indicated by measurements of colony size PMID:23467670
- TRM44: null, systematic mutation set, anoxia, poor growth as indicated by measurements of colony size PMID:23467670
- TRP4: null, systematic mutation set, anoxia, poor growth as indicated by measurements of colony size PMID:23467670
- TRR2: null, systematic mutation set, anoxia, poor growth as indicated by measurements of colony size PMID:23467670
- TSA2: null, systematic mutation set, anoxia, poor growth as indicated by measurements of colony size PMID:23467670
- TVP23: null, systematic mutation set, anoxia, poor growth as indicated by measurements of colony size PMID:23467670
- TYR1 (prephenate dehydrogenase (NADP(+))): null, systematic mutation set, anoxia, poor growth as indicated by measurements of colony size PMID:23467670
- UBA3: null, systematic mutation set, anoxia, poor growth as indicated by measurements of colony size PMID:23467670
- UBC5: null, systematic mutation set, anoxia, poor growth as indicated by measurements of colony size PMID:23467670
- UBC7: null, systematic mutation set, anoxia, poor growth as indicated by measurements of colony size PMID:23467670
- UBP3: null, systematic mutation set, anoxia, poor growth as indicated by measurements of colony size PMID:23467670
- UBX2: null, systematic mutation set, anoxia, poor growth as indicated by measurements of colony size PMID:23467670
- UGO1: null, systematic mutation set, anaerobic growth on media supplemented with either ergosterol or cholesterol is reduced PMID:16251356
- UPA2: null, systematic mutation set, anoxia, poor growth as indicated by measurements of colony size PMID:23467670
- URA1: null, systematic mutation set, anoxia, poor growth as indicated by measurements of colony size PMID:23467670
- URA2: null, systematic mutation set, anoxia, poor growth as indicated by measurements of colony size PMID:23467670
- UTR5: null, systematic mutation set, anoxia, poor growth as indicated by measurements of colony size PMID:23467670
- VAM3 (SNAP receptor VAM3): null, systematic mutation set, anoxia, poor growth as indicated by measurements of colony size PMID:23467670
- VMA4 (H(+)-transporting V1 sector ATPase subunit E): null, systematic mutation set, anoxia, poor growth as indicated by measurements of colony size PMID:23467670
- VPS34: null, systematic mutation set, anaerobic growth on media supplemented with either ergosterol or cholesterol is reduced PMID:16251356
- VPS35: null, systematic mutation set, anoxia, poor growth as indicated by measurements of colony size PMID:23467670
- VPS41: null, systematic mutation set, anoxia, poor growth as indicated by measurements of colony size PMID:23467670
- VPS501: null, systematic mutation set, anoxia, poor growth as indicated by measurements of colony size PMID:23467670
- VPS52: null, systematic mutation set, anoxia, poor growth as indicated by measurements of colony size PMID:23467670
- VPS62: null, systematic mutation set, anoxia, poor growth as indicated by measurements of colony size PMID:23467670
- VPS64: null, systematic mutation set, anoxia, poor growth as indicated by measurements of colony size PMID:23467670
- VPS74: null, systematic mutation set, anoxia, poor growth as indicated by measurements of colony size PMID:23467670
- VPS8: null, systematic mutation set, anoxia, poor growth as indicated by measurements of colony size PMID:23467670
- VTA1: null, systematic mutation set, anoxia, poor growth as indicated by measurements of colony size PMID:23467670
- VTC1: null, systematic mutation set, anoxia, poor growth as indicated by measurements of colony size PMID:23467670
- VTC5: null, systematic mutation set, anoxia, poor growth as indicated by measurements of colony size PMID:23467670
- VTS1: null, systematic mutation set, anoxia, poor growth as indicated by measurements of colony size PMID:23467670
- WSS1 (metalloendopeptidase WSS1): null, systematic mutation set, anoxia, poor growth as indicated by measurements of colony size PMID:23467670
- YAF9: null, systematic mutation set, anoxia, poor growth as indicated by measurements of colony size PMID:23467670
- YAL066W: null, systematic mutation set, anoxia, poor growth as indicated by measurements of colony size PMID:23467670
- YAR030C: null, systematic mutation set, anoxia, poor growth as indicated by measurements of colony size PMID:23467670
- YBL055C (3'-5'-exodeoxyribonuclease): null, systematic mutation set, anoxia, poor growth as indicated by measurements of colony size PMID:23467670
- YBL100C: null, systematic mutation set, anaerobic growth on media supplemented with either ergosterol or cholesterol is reduced; dubious ORF PMID:16251356
- YBR219C: null, systematic mutation set, anoxia, poor growth as indicated by measurements of colony size PMID:23467670
- YBR225W: null, systematic mutation set, anoxia, poor growth as indicated by measurements of colony size PMID:23467670
- YCL023C: null, systematic mutation set, anoxia, poor growth as indicated by measurements of colony size PMID:23467670
- YDC1: null, systematic mutation set, anoxia, poor growth as indicated by measurements of colony size PMID:23467670
- YEF1: null, systematic mutation set, anoxia, poor growth as indicated by measurements of colony size PMID:23467670
- YEL067C: null, systematic mutation set, anoxia, poor growth as indicated by measurements of colony size PMID:23467670
- YFH7: null, systematic mutation set, anoxia, poor growth as indicated by measurements of colony size PMID:23467670
- YGL118C: null, systematic mutation set, anoxia, poor growth as indicated by measurements of colony size PMID:23467670
- YGL199C: null, systematic mutation set, anoxia, poor growth as indicated by measurements of colony size PMID:23467670
- YGR045C (uncharacterized protein): null, systematic mutation set, anoxia, poor growth as indicated by measurements of colony size PMID:23467670
- YHP1: null, systematic mutation set, anoxia, poor growth as indicated by measurements of colony size PMID:23467670
- YHR022C: null, systematic mutation set, anoxia, poor growth as indicated by measurements of colony size PMID:23467670
- YIL054W: null, systematic mutation set, anoxia, poor growth as indicated by measurements of colony size PMID:23467670
- YIL163C: null, systematic mutation set, anoxia, poor growth as indicated by measurements of colony size PMID:23467670
- YIR043C: null, systematic mutation set, anoxia, poor growth as indicated by measurements of colony size PMID:23467670
- YJL027C: null, systematic mutation set, anoxia, poor growth as indicated by measurements of colony size PMID:23467670
- YJL043W: null, systematic mutation set, anoxia, poor growth as indicated by measurements of colony size PMID:23467670
- YJL068C (S-formylglutathione hydrolase): null, systematic mutation set, anoxia, poor growth as indicated by measurements of colony size PMID:23467670
- YJL163C: null, systematic mutation set, anoxia, poor growth as indicated by measurements of colony size PMID:23467670
- YJR079W: null, systematic mutation set, anoxia, poor growth as indicated by measurements of colony size PMID:23467670
- YKL102C: null, systematic mutation set, anoxia, poor growth as indicated by measurements of colony size PMID:23467670
- YKL177W: null, systematic mutation set, anoxia, poor growth as indicated by measurements of colony size PMID:23467670
- YKL222C: null, systematic mutation set, anoxia, poor growth as indicated by measurements of colony size PMID:23467670
- YKR033C: null, systematic mutation set, anoxia, poor growth as indicated by measurements of colony size PMID:23467670
- YLR202C: null, systematic mutation set, anaerobic growth on media supplemented with either ergosterol or cholesterol is reduced; dubious ORF PMID:16251356
- YLR279W: null, systematic mutation set, anoxia, poor growth as indicated by measurements of colony size PMID:23467670
- YLR326W: null, systematic mutation set, anoxia, poor growth as indicated by measurements of colony size PMID:23467670
- YME1: null, systematic mutation set, anaerobic growth on media supplemented with either ergosterol or cholesterol is reduced PMID:16251356
- YML057C-A: null, systematic mutation set, anoxia, poor growth as indicated by measurements of colony size PMID:23467670
- YMR027W (putative methyltransferase): null, systematic mutation set, anoxia, poor growth as indicated by measurements of colony size PMID:23467670
- YNL134C: null, systematic mutation set, anoxia, poor growth as indicated by measurements of colony size PMID:23467670
- YNL140C: null, systematic mutation set, anoxia, poor growth as indicated by measurements of colony size PMID:23467670
- YOL037C: null, systematic mutation set, anoxia, poor growth as indicated by measurements of colony size PMID:23467670
- YOL099C: null, systematic mutation set, anoxia, poor growth as indicated by measurements of colony size PMID:23467670
- YOL106W: null, systematic mutation set, anoxia, poor growth as indicated by measurements of colony size PMID:23467670
- YOR277C: null, systematic mutation set, anoxia, poor growth as indicated by measurements of colony size PMID:23467670
- YOR300W: null, systematic mutation set, anoxia, poor growth as indicated by measurements of colony size PMID:23467670
- YOS9: null, systematic mutation set, anoxia, poor growth as indicated by measurements of colony size PMID:23467670
- YPK1: null, systematic mutation set, anaerobic growth on media supplemented with either ergosterol or cholesterol is reduced PMID:16251356
- YPL108W: null, systematic mutation set, anoxia, poor growth as indicated by measurements of colony size PMID:23467670
- YPR015C: null, systematic mutation set, anoxia, poor growth as indicated by measurements of colony size PMID:23467670
- YPR096C: null, systematic mutation set, anoxia, poor growth as indicated by measurements of colony size PMID:23467670
- YSR3: null, systematic mutation set, anoxia, poor growth as indicated by measurements of colony size PMID:23467670
